Nicotinic acid mononucleotide
Homo sapiens, Harmonizome dataset HMDB Metabolites of Enzymes

Link: http://www.hmdb.ca/metabolites/HMDB01132
Set type: metabolite
Association: protein-metabolite associations by manual literature curation
Measurement: association by literature curation

Genes (15):
ENPP1 ENPP3 NAPRT NMNAT1 NMNAT2 NMNAT3 NMRK1 NMRK2 NT5C NT5C1A NT5C1B NT5C3A NT5M NUDT12 QPRT
